Gene set: Late endosome membrane
Species: Homo sapiens
Database: Enrichr library Jensen COMPARTMENTS
Set type: proteins located in a subcellular compartment
Resource: http://compartments.jensenlab.org/

Genes (106):
- TICAM2 (TIR domain containing adaptor molecule 2)
- TSG101 (tumor susceptibility 101)
- LTV1 (LTV1 ribosome biogenesis factor)
- STARD3 (StAR related lipid transfer domain containing 3)
- NPC1 (NPC intracellular cholesterol transporter 1)
- HLA-DRB1 (major histocompatibility complex, class II, DR beta 1)
- RNF13 (ring finger protein 13)
- CLCN3 (Cl-/H+ antiporter 3)
- VPS33B (VPS33B late endosome and lysosome associated)
- SLC38A9 (solute carrier family 38 member 9)
- LAMTOR4 (late endosomal/lysosomal adaptor, MAPK and MTOR activator 4)
- VAMP7 (vesicle associated membrane protein 7)
- RAB7A (RAB7A, member RAS oncogene family)
- PMEL (premelanosome protein)
- STX8 (syntaxin 8)
- ADAM30 (ADAM metallopeptidase domain 30)
- HGS (hepatocyte growth factor-regulated tyrosine kinase substrate)
- LAMP2 (lysosome associated membrane protein 2)
- CHMP4A (charged multivesicular body protein 4A)
- HLA-DMB (major histocompatibility complex, class II, DM beta)
- RHOB (ras homolog family member B)
- TMEM165 (transmembrane protein 165)
- ELAPOR1 (endosome-lysosome associated apoptosis and autophagy regulator 1)
- SNF8 (SNF8 subunit of ESCRT-II)
- CD63 (CD63 molecule)
- AP5S1 (adaptor related protein complex 5 subunit sigma 1)
- OSBPL9 (oxysterol binding protein like 9)
- SLC11A2 (solute carrier family 11 member 2)
- CD300LG (CD300 molecule like family member g)
- VPS37C (VPS37C subunit of ESCRT-I)
- FIG4 (FIG4 phosphoinositide 5-phosphatase)
- SLC11A1 (solute carrier family 11 member 1)
- ATG9A (autophagy related 9A)
- IFITM3 (interferon induced transmembrane protein 3)
- AP5M1 (adaptor related protein complex 5 subunit mu 1)
- ARL8A (ARF like GTPase 8A)
- LAMTOR2 (late endosomal/lysosomal adaptor, MAPK and MTOR activator 2)
- VTI1B (vesicle transport through interaction with t-SNAREs 1B)
- SLC9A9 (solute carrier family 9 member A9)
- TMEM9 (transmembrane protein 9)
- ATP13A2 (ATPase cation transporting 13A2)
- CHMP6 (charged multivesicular body protein 6)
- LAMTOR1 (late endosomal/lysosomal adaptor, MAPK and MTOR activator 1)
- VPS16 (VPS16 core subunit of CORVET and HOPS complexes)
- VPS41 (VPS41 subunit of HOPS complex)
- NSG2 (neuronal vesicle trafficking associated 2)
- ABCA5 (ATP binding cassette subfamily A member 5)
- CHMP3 (charged multivesicular body protein 3)
- MVB12B (multivesicular body subunit 12B)
- CHMP1B (charged multivesicular body protein 1B)
- PIKFYVE (phosphoinositide kinase, FYVE-type zinc finger containing)
- ANXA8L1 (annexin A8 like 1)
- MMD (monocyte to macrophage differentiation associated)
- CHMP4C (charged multivesicular body protein 4C)
- LAMTOR5 (late endosomal/lysosomal adaptor, MAPK and MTOR activator 5)
- VTI1A (vesicle transport through interaction with t-SNAREs 1A)
- RILP (Rab interacting lysosomal protein)
- LAMTOR3 (late endosomal/lysosomal adaptor, MAPK and MTOR activator 3)
- NTRK1 (neurotrophic receptor tyrosine kinase 1)
- ANXA6 (annexin A6)
- VPS18 (VPS18 core subunit of CORVET and HOPS complexes)
- SNX16 (sorting nexin 16)
- CHMP4B (charged multivesicular body protein 4B)
- STARD3NL (STARD3 N-terminal like)
- ARL8B (ARF like GTPase 8B)
- OSBPL11 (oxysterol binding protein like 11)
- VPS39 (VPS39 subunit of HOPS complex)
- GOSR2 (golgi SNAP receptor complex member 2)
- MICALL1 (MICAL like 1)
- PIP4P2 (phosphatidylinositol-4,5-bisphosphate 4-phosphatase 2)
- VAMP8 (vesicle associated membrane protein 8)
- MVB12A (multivesicular body subunit 12A)
- CYB561A3 (cytochrome b561 family member A3)
- PLD1 (phospholipase D1)
- VPS33A (VPS33A core subunit of CORVET and HOPS complexes)
- SLC29A3 (solute carrier family 29 member 3)
- HLA-DRB5 (major histocompatibility complex, class II, DR beta 5)
- VPS37A (VPS37A subunit of ESCRT-I)
- CHMP2A (charged multivesicular body protein 2A)
- MARCHF1 (membrane associated ring-CH-type finger 1)
- MITD1 (microtubule interacting and trafficking domain containing 1)
- HLA-DRA (major histocompatibility complex, class II, DR alpha)
- SNX14 (sorting nexin 14)
- VAC14 (VAC14 component of PIKFYVE complex)
- ANXA2 (annexin A2)
- SLC30A4 (solute carrier family 30 member 4)
- CLCN4 (Cl-/H+ antiporter 4)
- HLA-DMA (major histocompatibility complex, class II, DM alpha)
- VPS4A (vacuolar protein sorting 4 homolog A)
- TMEM59 (transmembrane protein 59)
- CHMP2B (charged multivesicular body protein 2B)
- MCOLN1 (mucolipin TRP cation channel 1)
- SLC30A3 (solute carrier family 30 member 3)
- RAB27B (RAB27B, member RAS oncogene family)
- VPS36 (vacuolar protein sorting 36 homolog)
- TMEM106B (transmembrane protein 106B)
- SPPL2A (signal peptide peptidase like 2A)
- VPS28 (VPS28 subunit of ESCRT-I)
- ANXA8 (annexin A8)
- PIP4P1 (phosphatidylinositol-4,5-bisphosphate 4-phosphatase 1)
- TSPAN15 (tetraspanin 15)
- VPS37D (VPS37D subunit of ESCRT-I)
- RAB27A (RAB27A, member RAS oncogene family)
- VPS4B (vacuolar protein sorting 4 homolog B)
- VPS37B (VPS37B subunit of ESCRT-I)
- NDFIP2 (Nedd4 family interacting protein 2)
